# postsynaptic membrane organization

Organism: Homo sapiens
Source: miEAA, miRPathDB GO Biological process mature

microRNAs (3):
hsa-miR-153-3p hsa-miR-128-3p hsa-miR-199a-5p
